# GGAAGAU

Organism: Arabidopsis thaliana
Source: miEAA, miRBase Seed family mature

microRNAs (1):
ath-miR5654-3p
